Organism: Caenorhabditis elegans
Source: Gene Ontology annotations
Aspect: molecular function
Evidence codes: IDA direct assay; IEA electronic annotation

Genes annotated directly (1):
- ges-1 (Gut esterase 1): enables, IDA PMID:2379823; IEA

Genes annotated directly: enables, IEA (20):
- ace-3 (Carboxylic ester hydrolase)
- cest-1.1 (Carboxylic ester hydrolase)
- cest-1.2 (Carboxylic ester hydrolase)
- cest-13 (Carboxylic ester hydrolase)
- cest-17 (Carboxylic ester hydrolase)
- cest-24 (Carboxylic ester hydrolase)
- cest-26 (Carboxylic ester hydrolase)
- cest-27 (Carboxylic ester hydrolase)
- cest-28 (Carboxylic ester hydrolase)
- cest-3 (Carboxylic ester hydrolase)
- cest-30 (Carboxylic ester hydrolase)
- cest-31 (Carboxylic ester hydrolase)
- cest-32 (Carboxylic ester hydrolase)
- cest-33 (Esterase cest-33)
- cest-34 (Carboxylic ester hydrolase)
- cest-35.1 (Carboxylic ester hydrolase)
- cest-35.2 (Carboxylic ester hydrolase)
- cest-7 (Carboxylic ester hydrolase)
- cest-8 (Carboxylic ester hydrolase)
- cest-9.2 (Carboxylic ester hydrolase)

GO term: carboxylesterase activity
Catalysis of the reaction: a carboxylic ester + H2O = a carboxylate + an alcohol + H+.
Identifier: GO:0106435
Parent terms: is a carboxylic ester hydrolase activity
